Organism: Homo sapiens
Source: KEA3, GTEx.coexp library
Content: genes co-expressed with the kinase across GTEx samples

Co-expressed genes (300):
ABL2, ACVR1, ADAM9, ADAMTS12, ADAMTS2, ADAMTS6, ADAMTSL1, ADGRA2, AFAP1, AIDA, ALDH1L2, ANGPT1, ANTXR1, ANXA5, APBB2, ARF4, ARL13B, ARSJ, ARSK, ATP8B2, AXL, AZI2, B3GNT9, BICC1, BNC2-AS1,
BRIX1, BTBD8, C8orf48, CALHM5, CALU, CCBE1, CCDC80, CCN4, CD109, CD276, CD99, CDC14B, CDH11, CDK15, CFAP97, CHML, CHST14, CHST3, CLEC11A, CLIC4, CLMAT3, CLMP, COL12A1, COL1A2, COL5A1,
COL5A2, COL6A2, COL6A3, COL8A1, CRIM1, CRTAP, CTHRC1, CUL4B, CYTH3, DAB2, DCBLD2, DDR2, DIRC1, DKK1, DNAJC13, DOCK7, DSE, DSEL, DTWD1, DUBR, DYNC2H1, EDA2R, EFEMP1, EFEMP2, EHD2,
EIF2AK4, EIF5A2, EPS8, EVA1B, EVC, EVC2, EXT2, FAM114A1, FAP, FAT4, FBLN5, FBN1, FERMT2, FGF2, FKBP10, FKBP14, FKBP7, FKBP9, FN1, FOXC2-AS1, FOXD1, FOXL1, FRMD6, FSTL1, FZD2,
GAS6, GAS6-DT, GDF5, GLG1, GLT8D2, GNB4, GOLGA5, GOPC, GPC6, GPR176, GPX8, GREM1, GTF2H1, HDX, HOXC6, HOXC8, HTR1B, HTR7P1, IFT52, IGF2BP1, IGF2BP2, IKBIP, IL6ST, ITGB1, ITGBL1,
ITPRIPL2, JRKL, KCNK2, KCTD10, KDELR3, KIF7, KIRREL1, KLHL20, KLHL9, L3HYPDH, LAMA4, LAMB1, LAMC1, LATS2, LAYN, LEPROT, LGALS1, LINC00517, LINC00607, LINC00968, LINC01111, LINC01117, LINC01119, LINC01204, LINC01265,
LINC01426, LINC02015, LINC02454, LMO7-AS1, LNCTAM34A, LOX, LOXL1, LOXL1-AS1, LOXL2, LRP1, LTBP1, LYRM4-AS1, MAN2A1, MFAP2, MIR199A2, MKX, MME, MMP14, MRC2, MSC-AS1, MTHFD1L, MXRA8, MYOF, NECTIN3, NFYB,
NID1, NID2, NME7, NT5E, OLFML3, OR7E12P, OSMR, P3H1, P3H4, P4HA3, PABPC5, PALM2AKAP2, PAPPA, PARD3B, PCDH18, PCDHGA11, PCDHGA12, PCDHGA4, PCDHGA7, PCDHGB3, PCDHGB4, PCOLCE, PDGFC, PDGFRA, PIGK,
PKD2, PLCE1-AS1, PLOD1, PLOD2, PLOD3, PODNL1, POFUT1, POGLUT2, POGLUT3, PRR16, PRRX2, PRSS23, PTCHD4, PTPRG, PTX3, PXDN, RAB13, RAB34, RAI14, RASAL2-AS1, RASSF8, RBM43, RCN1, RCN3, RECK,
RECQL, REEP3, ROR1, RPS27L, SAR1A, SBF2, SCARF2, SEC23A, SEC24D, SEC31A, SEPTIN11, SGCE, SHC1, SHOX2, SLC38A6, SLC39A13, SLC9D1, SMIM10, SNAI2, SNAPC1, SNX18, SNX7, SOCS5, SP2-AS1, SPART,
SPART-AS1, SPIN2A, SRGAP1, SSB, SSR4P1, STEAP1, STEAP1B, STX2, STXBP4, SULF1, SUPT3H, SYDE1, TBX18, TCEAL8, TCEAL9, TCF12, THBS1, TIMP2, TMEM119, TMEM263, TMX3, TNPO1, TPM4, TRAM1, TRAM2,
TSSC2, TTC28, TWIST1, TWIST2, TWSG1, TXNRD1, UGGT2, ULBP3, VASN, VGLL3, VIRMA, WNT5A, WWC2, WWC2-AS2, YIPF5, YY2, ZEB1, ZMYM4, ZNF214, ZNF239, ZNF311, ZNF578, ZNF618, ZNHIT6, ZSCAN23

Kinase: PRKD1 (protein kinase D1)
